Aepyceros melampus: curated Gene Ontology annotations
Source: UniProt-GOA
Evidence codes: ISS sequence or structural similarity

cytochrome-c oxidase activity (molecular function, GO:0004129)
- MT-CO3 (Cytochrome c oxidase subunit 3): enables, ISS

identical protein binding (molecular function, GO:0042802)
- MSTN (Growth/differentiation factor 8): enables, ISS

myoblast migration involved in skeletal muscle regeneration (biological process, GO:0014839)
- MSTN: involved in, ISS

positive regulation of lamellipodium assembly (biological process, GO:0010592)
- MSTN: involved in, ISS

positive regulation of macrophage chemotaxis (biological process, GO:0010759)
- MSTN: involved in, ISS

respiratory chain complex IV assembly (biological process, GO:0008535)
- MT-CO3: involved in, ISS

extracellular region (cellular component, GO:0005576)
- MSTN: located in, ISS

mitochondrial inner membrane (cellular component, GO:0005743)
- MT-CO3: located in, ISS
- MT-CYB (Cytochrome b): located in, ISS

respiratory chain complex IV (cellular component, GO:0045277)
- MT-CO3: part of, ISS
